Gene set: hyperuricemia
Species: Homo sapiens
Database: Harmonizome dataset GWASdb SNP-Phenotype Associations
Description: An acquired metabolic disease that has_material_basis_in an abnormally high level of uric acid in the blood. (Human Disease Ontology, DOID_1920)
Link: http://jjwanglab.org/gwasdb/gwasdb2/gwasdb2/go_trait/HP:0002149
Set type: phenotype
Association: gene-phenotype associations by manual GWAS curation
Measurement: genetic association by data aggregation from genome-wide association and other genetic association studies

Genes (14):
SLC2A9, ABCG2, AGBL4, RELN, ASIC2, CNTLN, TLL1, RPL13A, MAML2, FGFR2, SLC17A1, SLC22A11, GRIK2, GCKR
